Organism: Canis lupus familiaris
Source: Gene Ontology annotations
Aspect: molecular function
Evidence codes: IBA biological aspect of ancestor; IEA electronic annotation; ISS sequence or structural similarity

Genes annotated directly (2):
- SLC25A10 (solute carrier family 25 member 10): enables, IBA
- UCP2 (uncoupling protein 2): enables, IEA; ISS

GO term: oxaloacetate transmembrane transporter activity
Enables the transfer of oxaloacetate, the anion of oxobutanedioic acid, from one side of a membrane to the other.
Identifier: GO:0015131
Parent terms: is a C4-dicarboxylate transmembrane transporter activity
